CCDC54 (Homo sapiens): relations recorded in curated interaction databases

CCDC54 interacts with RSL1D1 (IntAct/BioGRID) [PMID 30021884].